Organism: Caenorhabditis elegans
Source: Gene Ontology annotations
Aspect: cellular component
Evidence codes: IDA direct assay; IEA electronic annotation

Genes annotated directly (2):
- let-653 (Protein let-653): located in, IDA PMID:27482894
- unc-52 (Basement membrane proteoglycan;Basement membrane-specific heparan sulfate proteoglycan core protein;Ig-like domain-containing protein): located in, IEA

Further genes annotated to more specific terms (280):
gldi-9, myo-6, hcp-2, che-12, nmy-3, uig-1, mak-1, dys-1, act-4, pyk-2, exc-6, act-3, C04F12.8, dyf-1, dbn-1, cyk-1, cas-1, D2092.4, saps-1, sgca-1, unc-22, pals-37, dnc-4, rpi-1, anmt-1,
cls-1, F36F2.1, F54A3.2, ben-1, pat-4, maph-9, maph-1.2, pfd-2, F42C5.9, ebp-2, klp-20, pxl-1, T03G6.3, klp-6, unc-94, glrx-3, atat-2, D1007.4, unc-78, cfap-20, pat-10, tba-4, inso-1, Y43F8B.2, set-18,
zyx-1, scpl-1, frg-1, unc-15, air-2, unc-87, rmd-6, unc-82, gasr-8, arx-5, mig-10, ndc-80, tni-1, F26A3.4, zig-12, zyg-8, tppp-1, src-1, unc-116, tmd-2, unc-97, gyg-1, klp-7, ifa-1, tnt-4,
upb-1, tnt-2, bre-1, tbg-1, Y19D2B.1, cdc-14, klp-19, cls-2, ebp-1, F22B5.10, cpna-1, F42H10.3, let-502, kbp-4, F22F7.7, mec-7, unc-96, T08G11.3, tba-6, tba-1, rnf-5, mlc-4, sup-35, deb-1, twf-2,
unc-112, madd-2, F21C10.7, ify-1, bmk-1, mua-3, tmie-1, ttll-12, ufc-1, klp-15, arrd-15, clp-1, ctps-1, rmd-1, Y45G5AM.6, maph-1.1, vab-10, klp-18, unc-54, tbb-4, myo-2, maph-1.3, F33H2.6, ZK1321.4, eat-3,
cor-1, feh-1, mec-17, myo-1, eva-1, nmy-2, osm-3, myo-5, lmn-1, H03A11.2, mlc-1, unc-93, hip-1, bbln-1, rml-1, atn-1, bkip-1, vab-19, spdl-1, czw-1, act-2, klp-4, igdb-2, dyrb-1, him-10,
hsp-25, ptrn-1, cnb-1, lin-5, ric-8, mlp-1, C18C4.7, unc-23, aldo-1, F53E2.2, ndrr-1, C47B2.2, ltd-1, mup-2, klp-13, dyc-1, lev-11, air-1, tba-9, tns-1, allo-1, csn-5, phaf-1, M79.2, pat-3,
dhc-1, igdb-1, drp-1, ebp-3, unc-27, mec-12, mtcl-1, F25H2.12, pfn-3, hsp-12.1, tpxl-1, C46G7.2, alp-1, cpn-3, ketn-1, hgo-1, mom-4, zyg-9, tag-243, ska-3, tnt-3, mel-26, spon-1, tni-3, dnc-2,
smg-8, efa-6, sup-10, tbb-2, R31.2, tpi-1, vab-8, har-1, W07G1.1, gst-4, tac-1, rsbp-1, gsnl-1, ctn-1, sup-9, cls-3, spd-1, dnc-1, C16C8.18, C04G6.4, cysl-1, exl-1, cutc-1, myo-3, apr-1,
unc-95, pph-6, pod-1, rmd-3, famh-136, pck-1, nmy-1, rec-8, efhc-1, pat-2, ska-1, unc-89, W03C9.2, stn-2, tba-7, C06C3.3, T19C3.4, Y57G11C.3, F25H2.4, slo-1, daf-41, tba-5, dli-1, unc-104, rod-1,
tba-8, noca-1, klp-11, gei-15, unc-70, D2063.1, lim-8, hum-7, kbp-3, tbb-6, dyn-1, unc-98, tbb-1, C26D10.3, tba-2, W03F9.1, erm-1, tln-1, lis-1, ani-1, pat-6, F15G9.1, ifa-4, klp-12, inft-2,
tni-4, rmd-2, zen-4, ttn-1, mlc-3

GO term: supramolecular fiber
A polymer consisting of an indefinite number of protein or protein complex subunits that have polymerised to form a fiber-shaped structure.
Identifier: GO:0099512
Parent terms: is a supramolecular polymer
Child terms with annotated genes: myosin filament (17); contractile muscle fiber (154); cytoophidium (1); polymeric cytoskeletal fiber (126)
